Organism: Homo sapiens
Source: Harmonizome dataset Pathway Commons Protein-Protein Interactions
Set type: interacting protein
Association: protein-protein associations from low-throughput or high-throughput protein-protein interaction data
Measurement: association by data aggregation

Genes (20):
- ACTR10 (actin related protein 10)
- ACTR1A (actin related protein 1A)
- ACTR1B (actin related protein 1B)
- CAPZA2 (capping actin protein of muscle Z-line subunit alpha 2)
- CDK1 (cyclin dependent kinase 1)
- DCTN1 (dynactin subunit 1)
- DCTN3 (dynactin subunit 3)
- DCTN4 (dynactin subunit 4)
- DCTN6 (dynactin subunit 6)
- HNF4A (hepatocyte nuclear factor 4 alpha)
- KIF23 (kinesin family member 23)
- KLHL2 (kelch like family member 2)
- NINL (ninein like)
- OSBPL1A (oxysterol binding protein like 1A)
- RAB7A (RAB7A, member RAS oncogene family)
- RILP (Rab interacting lysosomal protein)
- SHCBP1 (SHC binding and spindle associated 1)
- SNAP29 (synaptosome associated protein 29)
- SPTBN2 (spectrin beta, non-erythrocytic 2)
- UBC (ubiquitin C)

Gene set: DCTN5
dynactin 5 (p25). This gene encodes a subunit of dynactin, a component of the cytoplasmic dynein motor machinery involved in minus-end-directed transport. The encoded protein is a component of the pointed-end subcomplex and is thought to bind membranous cargo. A pseudogene of this gene is located on the long arm of chromosome 1. Alternatively spliced transcript variants encoding multiple isoforms have been observed for this gene. [provided by RefSeq, Jan 2011] (NCBI Entrez Gene Database, 84516)
Link: http://www.ncbi.nlm.nih.gov/gene/84516
